Organism: Mus musculus
Source: Gene Ontology annotations
Aspect: biological process
Evidence codes: IEA electronic annotation; ISO sequence orthology

Genes annotated directly (2):
- St6galnac3 (ST6 (alpha-N-acetyl-neuraminyl-2,3-beta-galactosyl-1,3)-N-acetylgalactosaminide alpha-2,6-sialyltransferase 3): involved in, IEA; ISO
- St6galnac6 (ST6 (alpha-N-acetyl-neuraminyl-2,3-beta-galactosyl-1,3)-N-acetylgalactosaminide alpha-2,6-sialyltransferase 6): involved in, ISO

Further genes annotated to more specific terms (13):
- B3galt1 (UDP-Gal:betaGlcNAc beta 1,3-galactosyltransferase, polypeptide 1)
- B3galt2 (UDP-Gal:betaGlcNAc beta 1,3-galactosyltransferase, polypeptide 2)
- B4galt3 (UDP-Gal:betaGlcNAc beta 1,4-galactosyltransferase, polypeptide 3)
- Fa2h (fatty acid 2-hydroxylase)
- Gal3st1 (galactose-3-O-sulfotransferase 1)
- Galc (galactosylceramidase)
- Gba1 (glucosylceramidase beta 1)
- Gba2 (glucosidase beta 2)
- Gla (galactosidase, alpha)
- Lct (lactase)
- Psap (prosaposin)
- Ugcg (UDP-glucose ceramide glucosyltransferase)
- Ugt8a (UDP galactosyltransferase 8A)

GO term: glycosylceramide metabolic process
The chemical reactions and pathways involving glycosylceramides, any compound formed by the replacement of the glycosidic hydroxyl group of a cyclic form of a monosaccharide (or derivative) by a ceramide group.
Identifier: GO:0006677
Synonyms: glycosylceramide metabolism
Parent terms: is a ceramide metabolic process; is a glycosphingolipid metabolic process
Child terms with annotated genes: glucosylceramide metabolic process (8); galactosylceramide metabolic process (8); glycosylceramide catabolic process (6)
